Transcription factor: ZIK1 (zinc finger protein interacting with K protein 1)
Species: Homo sapiens
Database: ChEA3 tissue library, cervix
Content: genes co-expressed with the factor in samples of this tissue

Co-expressed genes (300):
FMO1, AC008753.3, RP11-1072N2.2, RPS15AP25, SCG5, ZNF425, F2RL2, GOLGA6L4, HSPD1P1, TNFRSF17, ASPHD2, DLEU7, CPED1, AC010677.5, L3MBTL4, TRIM63, CBLN2, FES, ST3GAL5, SRRM1P3, RAB7B, ZNF613, RP5-988G15.1, AC092798.2, YWHAZP5,
ZNF117, RP11-624L12.1, AC074117.13, RP11-254G11.1, RPL7AP60, RP11-288E14.2, RPS4XP14, RP11-259F16.3, ZNF559-ZNF177, TPM3P7, RPL21P133, ZNF534, RP11-32B5.1, RPL6P29, SLC67A1-AS, NALF1, CLEC11A, ZNF723, RP11-395C3.1, RP11-478H16.1, HMGB2P1, HTR2B, IFFO1, RP11-235D19.2, CTD-2370N5.3,
RPL7P12, VENTXP4, RP11-478B9.2, RPL21P12, YWHAZP2, RPL5P5, RP11-781E19.1, CENPCP1, UBE3AP2, TRAV27, TRGV8, CHORDC2P, NRBF2P1, RP11-288G3.3, TERF1P4, RP11-310A13.2, RP11-297B17.2, RPL35AP19, CTD-2651B20.2, TERF1P3, AP000641.1, RPS23P3, TERF1P1, AC093166.1, RP11-112N19.1,
AP1B1P1, RP1-228H13.2, HMGB1P29, RP11-696L21.2, RPS17P13, FAM120A2P, HNRNPCP8, RPL21P129, AP000343.1, RPS3AP4, RP11-543B16.1, RP11-7G12.1, RP11-157L10.1, RP11-51L5.2, RP11-701I24.1, ARPC3P2, RPS3AP35, RPS24P6, UBA52P3, RPL17P25, ZNF728, RP11-366M4.1, RP11-757G14.3, ASB15, RP1-313L4.4,
RP11-147K6.1, RP11-69M1.3, HLA-DQB1, AC013429.4, RP11-389O22.4, RPL21P17, RPL35AP26, RP11-864J10.2, RP11-333A23.2, RP13-383K5.4, RP5-1107A17.2, NPM1P21, RP11-729L2.2, ELMOD2, RPS8P10, RPL30P5, TLX1, NPM1P12, TERF1, RPL10L, SLC7A13, RPLP1P13, RP5-961K14.2, RP11-120J4.1, RP11-983G14.3,
RP11-1109M24.13, RPL7AP58, ZNF486, RPL13AP3, RP11-805L22.2, CYTL1, AC093107.7, RP11-146N23.1, AC007365.4, KRABD1, RPL13P2, SCTR, RP11-80I15.1, RPL8P2, NDUFB5P1, ITGA4, HMGN2P6, RPS15AP1, APH1B, MTATP8P1, HSPD1P5, RHOXF2, RPL19P20, CTD-2510F5.6, CYP8B1,
RP11-264F23.1, RPS4XP1, HLA-DRB5, RP11-311P8.2, AP000568.2, RP11-668G10.2, RPL34P6, PPIAL4F, WNK3, IBSP, CARM1LP, ADGRE1, RPL37P23, RP11-465N4.2, RNASE1, RPL36AP26, COX20P1, RASSF4, RP11-722G7.1, ACOX3, RP4-641G12.4, GPR26, FLJ42102, TCHP, GABRA1,
PTMAP4, RP11-62E14.2, FRG2B, SNX29P1, CEP63, RP11-1217F2.1, RPS4XP11, MTND6P4, SEPTIN7P7, TREX2, ZNF441, RNF111, MTCO1P24, RPL34P21, HNRNPA1P35, RP11-39C10.1, RPL26P37, RPL21P120, EXOC1, RNF175, TEFM, LIN7A, RPL19P21, ZNF85, PON1,
CDC40, FCGR1CP, TCN2, RSPRY1, C16orf86, HRH4, RPS6P16, RP11-296A18.5, RALA, RP11-529H20.3, LRRK2, BTN2A3P, RPL13AP6, KRT18P59, RP11-460N11.2, RPL35P3, TIMM8B, HVCN1, RPL12P16, RP11-52B19.1, AC007969.5, AF224669.3, DEGS2, PPP1R7, NECAB2,
RP11-452K12.6, RPL4P3, SMIM3, RPL21P103, CTD-3035D6.1, SULT1E1, ADAM3A, TREM2, RPS15P5, RPL3P3, PHAX, OOEP, THUMPD2, RPL17-C18orf32, CLDN16, RP11-275F13.3, RPL34P31, RP11-629B11.4, S1PR2, LILRB4, DECR1, GABRA2, TRIP11, PTMAP5, IFT46,
RPS19P1, MYL6P1, CFHR1, CABP1, AC006335.11, RPS7P4, NACA2, APOC4-APOC2, SPINK2, RP11-591L14.1, RPL9P28, RPS15AP24, CFAP68, FAXC, TXNDC17, RPL5P1, RPL7AP11, SREK1IP1, AIRE, RBP7, SLC5A12, RNF25, MTCO3P21, SHCBP1L, MERTK,
RP11-382N13.1, DRC7, CTC-451P13.1, ZCCHC17, EMC2, RP3-417G15.1, RP11-92K2.2, RP11-832N8.1, VPS35P1, RP11-3D23.1, PLTP, THYN1, CTD-3105H18.14, ZMYND15, AC009413.2, BAGE2, RPL7P47, RPS10P28, C12orf71, CCDC102B, RPL32P34, ESF1, ARHGAP18, MTCO1P2, RPL26P35
